Insulin-like Growth Factor-2 mRNA Binding Proteins (IGF2BPs/IMPs/VICKZs) bind RNA
Homo sapiens, Harmonizome dataset Reactome Pathways 2014

Link: http://www.reactome.org/PathwayBrowser/#/R-HSA-428359
Set type: pathway

Genes (8):
- ACTB (actin beta)
- CD44 (CD44 molecule (IN blood group))
- H19 (H19 imprinted maternally expressed transcript)
- IGF2 (insulin like growth factor 2)
- IGF2BP1 (insulin like growth factor 2 mRNA binding protein 1)
- IGF2BP2 (insulin like growth factor 2 mRNA binding protein 2)
- IGF2BP3 (insulin like growth factor 2 mRNA binding protein 3)
- MYC (MYC proto-oncogene, bHLH transcription factor)
